# BIOCARTA_RAC1_PATHWAY

Organism: Mus musculus
Source: MSigDB 2026.2.Mm, BioCarta pathways

Rac 1 cell motility signaling pathway. Rac-1 is a small G-protein in the Rho family that regulates cell motility in response to extracellular signals. Several changes in cytoskeletal structure and other aspects of cell structure are involved in cell motility. Rac-1 is activated by GEF factors, and repressed by GAPs. GEFs are guanine nucleotide exchange factors, including Trio and Vav. Sos-1 is involved in Ras signaling and also acts as a GEF for Rac to transduce signals between Ras and Rac. SWAP-70 is a Rac GEF that binds IP3 and transduces signals from tyrosine kinases to Rac to modulate the cytoskeleton and cause membrane ruffling. GAPs are GTPase- activating proteins. Rac stimulates the formation of actin-based structures such as filopodia and lamellopodia, while GAPs such as chimerin oppose the formation of these Rac dependent structures. Several different factors downstream of Rac act on cytoskeletal structure and other aspects of cell motility. Pak1 provides a direct link from Rac to cell motility through phosphorylation of the myosin light chain. Pak1 also phosphorylates and activates LIM kinase, which phosphorylates cofilin as one target. Cofilin stimulates actin depolymerization and changes in cell structure, and phosphorylation of cofilin by LIM kinase represses its activity. In neurons, Rac acts through the protein kinase cdk5 and p35 to phosphorylate and downregulate Pak1, increasing neuronal migration. Rac-1 also interacts with several other factors to regulate a variety of processes. Interaction of Por1 with Rac-1 is involved in membrane ruffling. WAVE is a member of the WASP family of proteins that regulate actin organization and that is involved in Rac signaling to cause membrane ruffling. Interaction of Rac-1 with MEKK1 integrates Rac signaling with pathways signaling through map kinases.

Members (21):
- Pik3cg (phosphatidylinositol-4,5-bisphosphate 3-kinase catalytic subunit gamma)
- Pik3ca (phosphatidylinositol-4,5-bisphosphate 3-kinase catalytic subunit alpha)
- Trio (triple functional domain (PTPRF interacting))
- Chn1 (chimerin 1)
- Rps6kb1 (ribosomal protein S6 kinase B1)
- Vav1 (vav guanine nucleotide exchange factor 1)
- Pdgfra (platelet derived growth factor receptor, alpha polypeptide)
- Mylk (myosin, light polypeptide kinase)
- Cdk5r1 (cyclin dependent kinase 5, regulatory subunit 1)
- Map3k1 (mitogen-activated protein kinase kinase kinase 1)
- Limk1 (LIM domain kinase 1)
- Ralbp1 (ralA binding protein 1)
- Pak1 (p21 (RAC1) activated kinase 1)
- Cdk5 (cyclin dependent kinase 5)
- Mylpf (myosin light chain, phosphorylatable, fast skeletal muscle)
- Arfip2 (ARF interacting protein 2)
- Pik3r1 (phosphoinositide-3-kinase regulatory subunit 1)
- Pld1 (phospholipase D1)
- Ppp1r12b (protein phosphatase 1, regulatory subunit 12B)
- Ncf2 (neutrophil cytosolic factor 2)
- Wasf1 (WASP family, member 1)
